Organism: Mus musculus
Source: Enrichr library MGI Mammalian Phenotype Level 4 2024
Set type: genes associated with a phenotype
Resource: http://www.informatics.jax.org/

Genes (38):
Stat1, Sos1, Ube4b, Map3k1, Casp8, Actc1, Mir214, Casp3, Dsg2, Myh6, Chd7, Inpp5f, Mapk1, Slc8a1, Ywhaq, Bag3, Ivns1abp, Calr, Rasa1, Trim54, Cxadr, Sirt7, Xirp2, Calcrl, Rap1gds1,
Mapk8, Uvrag, Creg1, Sod2, Nol3, Hdac2, Aifm1, Fgf2, Myh10, Tcap, Hmox1, Adm, Ppp3r1

Gene set: Increased Cardiomyocyte Apoptosis MP:0003222
